# TG(24:1(15Z)/20:2n6/o-18:0)

Organism: Homo sapiens
Source: Harmonizome dataset HMDB Metabolites of Enzymes
Set type: metabolite
Association: protein-metabolite associations by manual literature curation
Measurement: association by literature curation

Genes (34):
- APOA1 (apolipoprotein A1)
- APOA4 (apolipoprotein A4)
- APOA5 (apolipoprotein A5)
- APOB (apolipoprotein B)
- APOC3 (apolipoprotein C3)
- APOE (apolipoprotein E)
- CD36 (CD36 molecule (CD36 blood group))
- CEL (carboxyl ester lipase)
- CES1 (carboxylesterase 1)
- CETP (cholesteryl ester transfer protein)
- CPT1A (carnitine palmitoyltransferase 1A)
- CPT1B (carnitine palmitoyltransferase 1B)
- CPT2 (carnitine palmitoyltransferase 2)
- DGAT1 (diacylglycerol O-acyltransferase 1)
- DGAT2 (diacylglycerol O-acyltransferase 2)
- LIPA (lipase A, lysosomal acid type)
- LIPC (lipase C, hepatic type)
- LIPE (lipase E, hormone sensitive type)
- LIPF (lipase F, gastric type)
- LIPG (lipase G, endothelial type)
- LPL (lipoprotein lipase)
- MGLL (monoglyceride lipase)
- MOGAT1 (monoacylglycerol O-acyltransferase 1)
- MOGAT2 (monoacylglycerol O-acyltransferase 2)
- MOGAT3 (monoacylglycerol O-acyltransferase 3)
- MTTP (microsomal triglyceride transfer protein)
- P4HB (prolyl 4-hydroxylase subunit beta)
- PLB1 (phospholipase B1)
- PNLIP (pancreatic lipase)
- PNLIPRP1 (pancreatic lipase related protein 1)
- PNLIPRP2 (pancreatic lipase related protein 2 (gene/pseudogene))
- PNPLA3 (patatin like domain 3, 1-acylglycerol-3-phosphate O-acyltransferase)
- PNPLA4 (patatin like domain 4, phospholipase and triacylglycerol lipase)
- SLC27A1 (solute carrier family 27 member 1)

Link: http://www.hmdb.ca/metabolites/HMDB52204
